Organism: Mus musculus
Source: Gene Ontology annotations
Aspect: molecular function
Evidence codes: IBA biological aspect of ancestor; IDA direct assay; IEA electronic annotation; ISO sequence orthology; ISS sequence or structural similarity

Genes annotated directly (12):
- Bicd2 (BICD cargo adaptor 2): enables, IDA PMID:22956769; IBA
- Sptbn5 (spectrin beta, non-erythrocytic 5): enables, IEA; ISO PMID:23704327
- Rufy4 (RUN and FYVE domain containing 4): enables, ISS; IEA; ISO
- Bicdl1 (BICD family like cargo adaptor 1): enables, IDA PMID:20360680
- Hook3 (hook microtubule tethering protein 3): enables, ISS; IEA; ISO
- Snx5 (sorting nexin 5): enables, ISS; IBA; IEA; ISO
- Bicd1 (BICD cargo adaptor 1): enables, IBA; ISO
- Bbs4 (Bardet-Biedl syndrome 4): enables, IEA; ISO
- Htt (huntingtin): enables, ISO; IEA
- Snx6 (sorting nexin 6): enables, ISS; IBA; IEA; ISO
- Rufy3 (RUN and FYVE domain containing 3): enables, ISS; ISO
- Gsk3b (glycogen synthase kinase 3 beta): enables, IEA; ISO

GO term: dynactin binding
Binding to a dynactin complex; a large protein complex that activates dynein-based motor activity.
Identifier: GO:0034452
Parent terms: is a cytoskeletal protein binding
